microRNA set: Tgm5
Species: Mus musculus
Database: miEAA, miRTarBase mature

microRNAs (3):
mmu-miR-1904, mmu-miR-1950, mmu-miR-544-3p
